Organism: Homo sapiens
Source: Harmonizome dataset GO Biological Process Annotations 2015
Set type: biological process

Genes (37):
WNT3 PCSK6 FOXA2 RIPPLY1 HOXD8 SMAD4 KDM6A PGAP1 LHX1 TBX6 TBX3 SKI HEY1 MESP2 GDF3 AURKA GPC3 TBX18 RNF2 SIX2 WLS NCKAP1 NRARP RIPPLY2 CTNNB1
HEY2 FRS2 BMP4 OTX2 FZD5 TCF7L1 EPB41L5 CER1 TBXT WNT5A LDB1 CRIPTO

Gene list: anterior/posterior axis specification
The establishment, maintenance and elaboration of the anterior/posterior axis. The anterior-posterior axis is defined by a line that runs from the head or mouth of an organism to the tail or opposite end of the organism. (Gene Ontology, GO_0009948)
Link: http://amigo.geneontology.org/amigo/term/GO:0009948
